Disease: cardiomyopathy-hypotonia-lactic acidosis syndrome
Species: Homo sapiens
Database: GenCC gene-disease validity submissions
Identifier: MONDO:0012557

Genes (1):
- SLC25A3 (solute carrier family 25 member 3): limited (autosomal recessive, Ambry Genetics); strong (autosomal recessive, Labcorp Genetics (formerly Invitae)) PMID:17273968 PMID:21763135; supportive (autosomal recessive, Orphanet) PMID:17273968; strong (autosomal recessive, PanelApp Australia) PMID:17273968 PMID:21763135
